Set: photoreceptor cell differentiation
Species: Homo sapiens
Database: Harmonizome dataset GO Biological Process Annotations
Description: The specialization of organization of a photoreceptor, a cell that responds to incident electromagnetic radiation, particularly visible light. An example of this process is found in Drosophila melanogaster. (Gene Ontology, GO_0046530)
Link: http://amigo.geneontology.org/amigo/term/GO:0046530
Set type: biological process
Association: gene-biological process associations from curated gene annotations
Measurement: association by literature curation

Genes (8):
AGTPBP1, NKD1, PROM1, ROM1, SOX8, SOX9, STAT3, TTC8
